voltage-gated calcium channel complex (GO:0005891)
Homo sapiens, miEAA, GO Annotations indirect mature

microRNAs (494):
hsa-let-7b-5p, hsa-let-7c-5p, hsa-let-7d-5p, hsa-miR-1-3p, hsa-miR-103a-3p, hsa-miR-106b-3p, hsa-miR-1224-3p, hsa-miR-1224-5p, hsa-miR-1225-3p, hsa-miR-1226-3p, hsa-miR-1226-5p, hsa-miR-1231, hsa-miR-1233-3p, hsa-miR-1234-3p, hsa-miR-1237-3p, hsa-miR-124-3p, hsa-miR-1245a, hsa-miR-1248, hsa-miR-125a-3p, hsa-miR-1260a, hsa-miR-1260b, hsa-miR-1268a, hsa-miR-1268b, hsa-miR-1269a, hsa-miR-1269b,
hsa-miR-1272, hsa-miR-1273h-5p, hsa-miR-1279, hsa-miR-1284, hsa-miR-1288-5p, hsa-miR-1303, hsa-miR-1304-5p, hsa-miR-1323, hsa-miR-1324, hsa-miR-133a-3p, hsa-miR-1343-5p, hsa-miR-136-5p, hsa-miR-139-5p, hsa-miR-142-5p, hsa-miR-143-5p, hsa-miR-1470, hsa-miR-147a, hsa-miR-148a-5p, hsa-miR-149-3p, hsa-miR-15a-5p, hsa-miR-15b-3p, hsa-miR-15b-5p, hsa-miR-16-5p, hsa-miR-181a-5p, hsa-miR-181b-5p,
hsa-miR-181c-5p, hsa-miR-181d-5p, hsa-miR-1827, hsa-miR-185-3p, hsa-miR-185-5p, hsa-miR-186-3p, hsa-miR-186-5p, hsa-miR-188-3p, hsa-miR-188-5p, hsa-miR-18a-3p, hsa-miR-18a-5p, hsa-miR-18b-5p, hsa-miR-1911-3p, hsa-miR-1914-5p, hsa-miR-192-5p, hsa-miR-193b-5p, hsa-miR-195-5p, hsa-miR-196a-5p, hsa-miR-196b-5p, hsa-miR-197-3p, hsa-miR-199a-5p, hsa-miR-19a-5p, hsa-miR-19b-1-5p, hsa-miR-19b-2-5p, hsa-miR-19b-3p,
hsa-miR-200b-3p, hsa-miR-200c-3p, hsa-miR-203a-5p, hsa-miR-203b-3p, hsa-miR-204-5p, hsa-miR-2052, hsa-miR-2053, hsa-miR-208a-3p, hsa-miR-208b-3p, hsa-miR-210-5p, hsa-miR-211-5p, hsa-miR-2110, hsa-miR-2114-3p, hsa-miR-212-5p, hsa-miR-216b-3p, hsa-miR-223-3p, hsa-miR-224-5p, hsa-miR-2355-5p, hsa-miR-25-5p, hsa-miR-26a-5p, hsa-miR-26b-5p, hsa-miR-29a-3p, hsa-miR-302f, hsa-miR-30a-3p, hsa-miR-30b-3p,
hsa-miR-30c-1-3p, hsa-miR-30c-2-3p, hsa-miR-30c-5p, hsa-miR-30d-3p, hsa-miR-30e-3p, hsa-miR-31-3p, hsa-miR-3120-3p, hsa-miR-3120-5p, hsa-miR-3124-3p, hsa-miR-3127-3p, hsa-miR-3136-5p, hsa-miR-3140-5p, hsa-miR-3147, hsa-miR-3148, hsa-miR-3150a-3p, hsa-miR-3150b-3p, hsa-miR-3151-5p, hsa-miR-3153, hsa-miR-3161, hsa-miR-3162-3p, hsa-miR-3173-3p, hsa-miR-3175, hsa-miR-3182, hsa-miR-3186-3p, hsa-miR-3187-3p,
hsa-miR-3202, hsa-miR-324-3p, hsa-miR-324-5p, hsa-miR-328-5p, hsa-miR-329-3p, hsa-miR-330-5p, hsa-miR-335-3p, hsa-miR-335-5p, hsa-miR-33a-3p, hsa-miR-340-5p, hsa-miR-346, hsa-miR-34a-3p, hsa-miR-34a-5p, hsa-miR-34b-3p, hsa-miR-3606-3p, hsa-miR-3611, hsa-miR-3613-3p, hsa-miR-3614-5p, hsa-miR-3615, hsa-miR-3616-3p, hsa-miR-362-3p, hsa-miR-3646, hsa-miR-3650, hsa-miR-3663-5p, hsa-miR-3664-3p,
hsa-miR-3671, hsa-miR-3675-3p, hsa-miR-3679-3p, hsa-miR-3682-3p, hsa-miR-3689a-3p, hsa-miR-3689b-3p, hsa-miR-3689c, hsa-miR-3690, hsa-miR-370-3p, hsa-miR-371a-5p, hsa-miR-371b-5p, hsa-miR-372-5p, hsa-miR-373-5p, hsa-miR-374a-5p, hsa-miR-377-3p, hsa-miR-378a-3p, hsa-miR-378a-5p, hsa-miR-378b, hsa-miR-378c, hsa-miR-378d, hsa-miR-378e, hsa-miR-378f, hsa-miR-378h, hsa-miR-378i, hsa-miR-3911,
hsa-miR-3915, hsa-miR-3929, hsa-miR-3934-5p, hsa-miR-3937, hsa-miR-3938, hsa-miR-3941, hsa-miR-3960, hsa-miR-3977, hsa-miR-412-3p, hsa-miR-422a, hsa-miR-424-3p, hsa-miR-424-5p, hsa-miR-4252, hsa-miR-4254, hsa-miR-4258, hsa-miR-4260, hsa-miR-4262, hsa-miR-4263, hsa-miR-4266, hsa-miR-4270, hsa-miR-4271, hsa-miR-4279, hsa-miR-4282, hsa-miR-4283, hsa-miR-4286,
hsa-miR-4288, hsa-miR-429, hsa-miR-4300, hsa-miR-4307, hsa-miR-4325, hsa-miR-4422, hsa-miR-4425, hsa-miR-4433a-3p, hsa-miR-4435, hsa-miR-4438, hsa-miR-4439, hsa-miR-4441, hsa-miR-4446-5p, hsa-miR-4450, hsa-miR-4452, hsa-miR-4457, hsa-miR-4469, hsa-miR-4478, hsa-miR-4484, hsa-miR-4485-5p, hsa-miR-4487, hsa-miR-4489, hsa-miR-4492, hsa-miR-4498, hsa-miR-4502,
hsa-miR-4504, hsa-miR-4505, hsa-miR-4509, hsa-miR-450a-2-3p, hsa-miR-4511, hsa-miR-4513, hsa-miR-4524b-3p, hsa-miR-4529-3p, hsa-miR-4635, hsa-miR-4642, hsa-miR-4649-3p, hsa-miR-4652-3p, hsa-miR-466, hsa-miR-4665-3p, hsa-miR-4667-3p, hsa-miR-4668-3p, hsa-miR-4668-5p, hsa-miR-4672, hsa-miR-4680-3p, hsa-miR-4680-5p, hsa-miR-4682, hsa-miR-4687-3p, hsa-miR-4689, hsa-miR-4695-3p, hsa-miR-4695-5p,
hsa-miR-4697-3p, hsa-miR-4701-5p, hsa-miR-4706, hsa-miR-4710, hsa-miR-4720-5p, hsa-miR-4721, hsa-miR-4722-5p, hsa-miR-4725-3p, hsa-miR-4728-3p, hsa-miR-4728-5p, hsa-miR-4731-3p, hsa-miR-4731-5p, hsa-miR-4733-5p, hsa-miR-4734, hsa-miR-4735-3p, hsa-miR-4743-3p, hsa-miR-4744, hsa-miR-4747-5p, hsa-miR-4749-3p, hsa-miR-4749-5p, hsa-miR-4755-3p, hsa-miR-4755-5p, hsa-miR-4760-3p, hsa-miR-4762-5p, hsa-miR-4768-3p,
hsa-miR-4768-5p, hsa-miR-4778-3p, hsa-miR-4779, hsa-miR-4780, hsa-miR-4783-5p, hsa-miR-4784, hsa-miR-4786-3p, hsa-miR-4789-5p, hsa-miR-4799-3p, hsa-miR-4799-5p, hsa-miR-4801, hsa-miR-483-5p, hsa-miR-485-5p, hsa-miR-486-3p, hsa-miR-497-5p, hsa-miR-499a-3p, hsa-miR-499b-3p, hsa-miR-5001-5p, hsa-miR-5006-3p, hsa-miR-5009-5p, hsa-miR-500b-3p, hsa-miR-5087, hsa-miR-510-5p, hsa-miR-5100, hsa-miR-512-5p,
hsa-miR-513a-3p, hsa-miR-513c-3p, hsa-miR-515-5p, hsa-miR-518b, hsa-miR-5193, hsa-miR-5196-5p, hsa-miR-519d-5p, hsa-miR-519e-5p, hsa-miR-526b-5p, hsa-miR-532-3p, hsa-miR-541-3p, hsa-miR-542-3p, hsa-miR-548ac, hsa-miR-548bb-3p, hsa-miR-548c-3p, hsa-miR-548d-3p, hsa-miR-548h-3p, hsa-miR-548o-3p, hsa-miR-548s, hsa-miR-548u, hsa-miR-548z, hsa-miR-5572, hsa-miR-5585-3p, hsa-miR-5586-3p, hsa-miR-5587-3p,
hsa-miR-5588-5p, hsa-miR-5590-3p, hsa-miR-5591-5p, hsa-miR-5690, hsa-miR-5695, hsa-miR-5739, hsa-miR-574-5p, hsa-miR-576-5p, hsa-miR-578, hsa-miR-5787, hsa-miR-580-5p, hsa-miR-588, hsa-miR-599, hsa-miR-603, hsa-miR-605-5p, hsa-miR-607, hsa-miR-6074, hsa-miR-6080, hsa-miR-6131, hsa-miR-616-5p, hsa-miR-623, hsa-miR-625-5p, hsa-miR-627-3p, hsa-miR-632, hsa-miR-640,
hsa-miR-642a-3p, hsa-miR-642b-3p, hsa-miR-642b-5p, hsa-miR-644a, hsa-miR-647, hsa-miR-6499-3p, hsa-miR-6500-3p, hsa-miR-6503-3p, hsa-miR-6504-3p, hsa-miR-6513-3p, hsa-miR-6514-3p, hsa-miR-6516-3p, hsa-miR-652-3p, hsa-miR-660-3p, hsa-miR-664a-3p, hsa-miR-665, hsa-miR-6721-5p, hsa-miR-6726-5p, hsa-miR-6733-5p, hsa-miR-6739-5p, hsa-miR-6740-3p, hsa-miR-6740-5p, hsa-miR-6747-3p, hsa-miR-6749-3p, hsa-miR-6752-3p,
hsa-miR-6754-3p, hsa-miR-6754-5p, hsa-miR-6756-3p, hsa-miR-6756-5p, hsa-miR-6758-3p, hsa-miR-6763-5p, hsa-miR-6766-3p, hsa-miR-6766-5p, hsa-miR-6769a-3p, hsa-miR-6774-5p, hsa-miR-6778-3p, hsa-miR-6778-5p, hsa-miR-6779-5p, hsa-miR-6780a-5p, hsa-miR-6780b-3p, hsa-miR-6780b-5p, hsa-miR-6783-5p, hsa-miR-6785-5p, hsa-miR-6788-5p, hsa-miR-6790-3p, hsa-miR-6791-3p, hsa-miR-6791-5p, hsa-miR-6793-3p, hsa-miR-6795-3p, hsa-miR-6795-5p,
hsa-miR-6801-3p, hsa-miR-6803-3p, hsa-miR-6804-5p, hsa-miR-6807-5p, hsa-miR-6808-5p, hsa-miR-6809-3p, hsa-miR-6810-3p, hsa-miR-6810-5p, hsa-miR-6814-5p, hsa-miR-6815-3p, hsa-miR-6817-3p, hsa-miR-6821-3p, hsa-miR-6825-5p, hsa-miR-6826-3p, hsa-miR-6828-3p, hsa-miR-6829-3p, hsa-miR-6832-3p, hsa-miR-6832-5p, hsa-miR-6833-3p, hsa-miR-6835-3p, hsa-miR-6836-3p, hsa-miR-6837-3p, hsa-miR-6838-5p, hsa-miR-6840-5p, hsa-miR-6842-3p,
hsa-miR-6843-3p, hsa-miR-6844, hsa-miR-6845-3p, hsa-miR-6848-3p, hsa-miR-6849-3p, hsa-miR-6855-3p, hsa-miR-6857-3p, hsa-miR-6857-5p, hsa-miR-6858-5p, hsa-miR-6865-3p, hsa-miR-6866-3p, hsa-miR-6867-5p, hsa-miR-6868-3p, hsa-miR-6873-3p, hsa-miR-6875-3p, hsa-miR-6883-3p, hsa-miR-6883-5p, hsa-miR-6884-5p, hsa-miR-6885-3p, hsa-miR-6887-3p, hsa-miR-6887-5p, hsa-miR-6888-3p, hsa-miR-6888-5p, hsa-miR-6891-5p, hsa-miR-6893-3p,
hsa-miR-6893-5p, hsa-miR-6894-3p, hsa-miR-6895-3p, hsa-miR-7-5p, hsa-miR-7106-3p, hsa-miR-7106-5p, hsa-miR-7107-5p, hsa-miR-7108-3p, hsa-miR-7109-3p, hsa-miR-7110-3p, hsa-miR-7113-3p, hsa-miR-7151-3p, hsa-miR-7158-3p, hsa-miR-7160-5p, hsa-miR-7161-5p, hsa-miR-744-5p, hsa-miR-7515, hsa-miR-758-5p, hsa-miR-762, hsa-miR-764, hsa-miR-765, hsa-miR-766-5p, hsa-miR-767-3p, hsa-miR-7845-5p, hsa-miR-7974,
hsa-miR-8058, hsa-miR-8064, hsa-miR-8069, hsa-miR-8072, hsa-miR-8075, hsa-miR-8079, hsa-miR-8087, hsa-miR-8485, hsa-miR-887-5p, hsa-miR-892b, hsa-miR-920, hsa-miR-92a-1-5p, hsa-miR-92b-5p, hsa-miR-93-3p, hsa-miR-933, hsa-miR-935, hsa-miR-939-5p, hsa-miR-940, hsa-miR-95-5p
